Organism: Rattus norvegicus
Source: Rat Genome Database disease ontology annotations
Evidence codes: ISO sequence orthology

Genes annotated directly (1):
- Tbk1 (TANK-binding kinase 1): ISO from ClinVar PMID:24033266

Disease: Glaucoma 1, Open Angle, P
A hereditary, autosomal dominant form of glaucoma that is characterized by cupping of the optic nerve head and visual field defects but no increase in intraocular pressure. It primarily affects younger patients and is associated with a 300 kb duplication in the q region of chromosome 12 (12q14) (MESH)
Identifier: DOID:9000417
Synonyms: GLC1P; pseudoglaucoma
Parent terms: is a primary open angle glaucoma; is a Hereditary Eye Diseases
